Organism: Canis lupus familiaris
Source: miRDB v6.0
Method: targets predicted by MirTarget, scored from 50 to 100; a score above 80 is most likely real

Predicted targets, score 80 to 90 (46):
ARHGAP20, BMAL2, C1H9orf40, C1QTNF3, CBR4, CMTM2, CNTN1, DENND6A, DRAM2, ENKUR, ETFRF1, FKBP1A, FNTA, GALK2, GLRB, IARS2, IFI44L, JHY, KCNRG, KLHL5, KPNA4, LOC106559928, MFAP3L, MPHOSPH6, NADK2,
NEMP1, PDILT, PIGN, POGLUT3, PPFIA2, PPP1R3C, PYCR2, SEC24D, SKIC3, SLC18B1, STEAP2, STMN2, SYT16, TMEM41A, UPF1, XRCC4, ZDHHC13, ZFP36, ZIC4, ZNF146, ZNF148

Predicted targets, score 90 to 100 (14):
VPS4B SUV39H2 ADAM22 PRKCH TES MMGT1 RPS6KB1 ORAI1 ANO6 HIPK3 POLR3F CAPRIN1 PDE10A ARPP21

Transcript models since retired from RefSeq, score 80 or more (91):
XM_005615355, XM_005615356, XM_005615420, XM_005615421, XM_005615565, XM_005615566, XM_005617113, XM_005617116, XM_005618097, XM_005618628, XM_005619069, XM_005619070, XM_005619071, XM_005619807, XM_005621788, XM_005621789, XM_005621790, XM_005623386, XM_005624989, XM_005627680, XM_005627681, XM_005628465, XM_005628466, XM_005631983, XM_005631984,
XM_005631985, XM_005631986, XM_005631987, XM_005634213, XM_005634214, XM_005634742, XM_005638494, XM_005639587, XM_014106479, XM_014106480, XM_014106593, XM_014106594, XM_014107129, XM_014108500, XM_014108600, XM_014108706, XM_014109360, XM_014109374, XM_014109575, XM_014109576, XM_014110312, XM_014110433, XM_014111154, XM_014112207, XM_014113092,
XM_014113096, XM_014113099, XM_014113107, XM_014113109, XM_014113112, XM_014113151, XM_014113159, XM_014113430, XM_014114751, XM_014115263, XM_014115740, XM_014115741, XM_014115742, XM_014115743, XM_014115744, XM_014115745, XM_014115746, XM_014115888, XM_014115889, XM_014115890, XM_014115892, XM_014115895, XM_014115955, XM_014117553, XM_014118183,
XM_014118184, XM_014119639, XM_014120337, XM_014121528, XM_014121546, XM_014122812, XM_532701, XM_534245, XM_536397, XM_537442, XM_539054, XM_539072, XM_545140, XM_546374, XM_846737, XM_850079

microRNA: cfa-miR-8902
